Compound: PD082919
Species: Homo sapiens
Database: Probes & Drugs

Targets (5):
- ABL1 (ABL proto-oncogene 1, non-receptor tyrosine kinase): biochemical pActivity 8.12
- MAPK14 (mitogen-activated protein kinase 14): biochemical pActivity 6.87
- PDGFRA (platelet derived growth factor receptor alpha): biochemical pActivity 6.96
- PDGFRB (platelet derived growth factor receptor beta): biochemical pActivity 6.96
- SRC (SRC proto-oncogene, non-receptor tyrosine kinase): biochemical pActivity 6.36
